# RP11-46A10.5

Organism: Homo sapiens
Source: miEAA, NPInter mature

microRNAs (7):
hsa-miR-519d-3p, hsa-miR-491-3p, hsa-miR-20b-3p, hsa-miR-526b-3p, hsa-miR-93-3p, hsa-miR-106b-3p, hsa-miR-106a-3p
